DDX54
Homo sapiens, miEAA, NPInter mature

microRNAs (14):
- hsa-miR-22-3p
- hsa-miR-520b-3p
- hsa-miR-152-3p
- hsa-miR-139-3p
- hsa-miR-582-3p
- hsa-miR-520c-3p
- hsa-miR-27b-3p
- hsa-miR-520d-5p
- hsa-miR-370-3p
- hsa-miR-526b-3p
- hsa-miR-520f-3p
- hsa-miR-520e-3p
- hsa-miR-744-3p
- hsa-miR-3681-3p
